arginine:agmatine antiporter activity
Escherichia coli K-12, Gene Ontology annotations

Catalysis of the reaction: arginine(out) + agmatine(in) = arginine(in) + agmatine(out).

Identifier: GO:0043862
Synonyms: arginine-agmatine antiporter activity; arginine-agmatine exchange transporter activity; arginine/agmatine antiporter activity
Parent terms: is a amino acid transmembrane transporter activity; is a antiporter activity; is a carboxylic acid transmembrane transporter activity
Aspect: molecular function
Evidence codes: IBA biological aspect of ancestor; IDA direct assay

Genes annotated directly (1):
- adiC (arginine:agmatine antiporter): enables, IDA PMID:17099215; IBA
